Organism: Homo sapiens
Source: Gene Ontology annotations
Aspect: biological process
Evidence codes: IDA direct assay; IEA electronic annotation; IMP mutant phenotype; NAS non-traceable author statement

Genes annotated directly (3):
- PRICKLE1 (prickle planar cell polarity protein 1): involved in, IEA
- FGF10 (fibroblast growth factor 10): involved in, IMP PMID:19102732
- LACRT (lacritin): involved in, NAS PMID:18840430; IDA PMID:25034600; IDA PMID:25481446

GO term: tear secretion
The regulated release of the aqueous layer of the tear film from the lacrimal glands. Tears are the liquid product of a process of lacrimation to clean and lubricate the eyes. Tear fluid contains water, mucin, lipids, lysozyme, lactoferrin, lipocalin, lacritin, immunoglobulins, glucose, urea, sodium, and potassium.
Identifier: GO:0070075
Parent terms: is a body fluid secretion; is a secretion by tissue
